# D-Thyroxine

Organism: Homo sapiens
Source: DSigDB
Evidence: approved drug, ChEMBL activity

Targets (1):
- CYP2C9 (cytochrome P450 family 2 subfamily C member 9): Potency 6309.6 nM; AC50 6309.57 nM
